# intestinal epithelial cell differentiation

Organism: Bos taurus
Source: Gene Ontology annotations
Aspect: biological process
Evidence codes: IEA electronic annotation

The process in which a relatively unspecialized cell acquires specialized features of a columnar/cuboidal epithelial cell of the intestine.

Genes annotated directly (3):
- PTK6 (protein tyrosine kinase 6): involved in, IEA
- CBFA2T2 (CBFA2/RUNX1 partner transcriptional co-repressor 2): involved in, IEA
- CDX2 (caudal type homeobox 2): involved in, IEA

Further genes annotated to more specific terms (4):
- ARX (aristaless related homeobox)
- SRC (SRC proto-oncogene, non-receptor tyrosine kinase)
- YAP1 (Yes1 associated transcriptional regulator)
- IL6ST (interleukin 6 cytokine family signal transducer)

Identifier: GO:0060575
Parent terms: is a columnar/cuboidal epithelial cell differentiation; part of digestive tract development
Child terms with annotated genes: intestinal epithelial cell development (3); intestinal type I enteroendocrine cell differentiation (1); intestinal type L enteroendocrine cell differentiation (1); intestinal type N enteroendocrine cell differentiation (1)
